Doxapram
Homo sapiens, Harmonizome dataset CTD Gene-Chemical Interactions

A member of the class of pyrrolidin-2-ones that is N-ethylpyrrolidin-2-one in which both of the hydrogens at the 3 position (adjacent to the carbonyl group) are substituted by phenyl groups, and one of the hydrogens at the 4 position is substituted by a 2-(morpholin-4-yl)ethyl group. A central and respiratory stimulant with a brief duration of action, it is used (generally as the hydrochloride or the hydrochloride hydrate) as a temporary treatment of acute respiratory failure, particularly when superimposed on chronic obstructive pulmonary disease, and of postoperative respiratory depression. It has also been used for treatment of postoperative shivering. (Chemical Entities of Biological Interest Ontology, CHEBI_681848)

Link: http://ctdbase.org/detail.go?type=chem&acc=D004315
Set type: chemical
Association: gene-chemical associations by manual literature curation
Measurement: association by literature curation

Genes (2):
PRL, CRH
